Organism: Homo sapiens
Source: Harmonizome dataset HMDB Metabolites of Enzymes
Set type: metabolite
Association: protein-metabolite associations by manual literature curation
Measurement: association by literature curation

Genes (20):
COMT, UGT2B7, UGT1A3, UGT1A7, UGT2B28, UGT2B15, UGT2A3, UGT1A10, UGT2B4, UGT2B10, UGT2B11, UGT1A8, UGT1A4, UGT2B17, UGT2A1, UGT1A5, SHBG, UGT1A1, UGT1A6, UGT1A9

Gene set: 2-Methoxyestrone
A 17-oxo steroid that is estrone in which the hydrogen at position 2 is substituted by a methoxy group. (Chemical Entities of Biological Interest Ontology, CHEBI_1189)
Link: http://www.hmdb.ca/metabolites/HMDB00010
